Organism: Homo sapiens
Source: Alliance of Genome Resources disease annotations
Evidence codes: IAGP association of genotype and phenotype; IEA electronic annotation; IMP mutant phenotype

Associated genes (1):
- PKLR (pyruvate kinase L/R): implicated via orthology, IEA based on Pklr (Mmu) | implicated, IAGP PMID:16704447; IMP PMID:19755962; IAGP

Disease: congenital nonspherocytic hemolytic anemia 2
A congenital nonspherocytic hemolytic anemia that has material basis in homozygous or compound heterozygous mutation in the PKLR gene on chromosome 1q22.
Identifier: DOID:0111077
Synonyms: CNSHA2; hemolytic anemia due to red cell pyruvate kinase deficiency; PK deficiency; pyruvate kinase deficiency; pyruvate kinase deficiency of erythrocyte; pyruvate kinase deficiency of red cells
Parent terms: is a autosomal recessive disease; is a congenital nonspherocytic hemolytic anemia; is a Pyruvate Metabolism, Inborn Errors
